Organism: Xenopus laevis
Source: Alliance of Genome Resources disease annotations
Evidence codes: IEA electronic annotation

Associated genes (2):
- tnfrsf11b.S (tumor necrosis factor receptor superfamily member 11b S homeolog): implicated via orthology, IEA based on TNFRSF11B (Hsa)
- tnfrsf11b.L (tumor necrosis factor receptor superfamily member 11b L homeolog): implicated via orthology, IEA based on TNFRSF11B (Hsa)

Disease: Paget disease of bone 5
A Paget's disease of bone that is characterized by short stature, progressive long bone deformities, fractures, vertebral collapse, skull enlargement, and hyperostosis with progressive deafness and that has material basis in osteoprotegerin deficiency caused by homozygous or compound heterozygous mutation in the TNFRSF11B gene on chromosome 8q24.
Identifier: DOID:0081368
Synonyms: chronic congenital idiopathic hyperphosphatasemia; familial idiopathic hyperphosphatasemia; familial idiopathic hyperphosphatasia; familial osteoectasia; hereditary hyperphosphatasia; hyperostosis corticalis deformans juvenilis
Parent terms: is a autosomal recessive disease; is a Paget disease of bone
